Organism: Macaca mulatta
Source: Gene Ontology annotations
Aspect: molecular function
Evidence codes: IEA electronic annotation

Genes annotated directly: enables, IEA (4):
BMP10, CSRP3, TTN, MYOZ2

GO term: telethonin binding
Binding to telethonin, a protein found in the Z disc of striated muscle and which is a substrate of the titin kinase.
Identifier: GO:0031433
Parent terms: is a cytoskeletal protein binding
